mmu-miR-218-2-3p
Mus musculus, DIANA-TarBase v9

Targets supported by HITS-CLIP (12):
Cdc42se1, Crem, Dr1, Ecpas, Helq, Lemd3, Luc7l3, Nup214, Rdx, Rnf19a, Slc23a2, Ywhae
